# PIP5K1A

Organism: Homo sapiens
Source: miEAA, NPInter mature

microRNAs (58):
- hsa-miR-3169
- hsa-miR-28-3p
- hsa-miR-2053
- hsa-miR-514b-3p
- hsa-miR-141-3p
- hsa-miR-516b-3p
- hsa-miR-548b-3p
- hsa-miR-885-3p
- hsa-miR-455-3p
- hsa-miR-583
- hsa-miR-1226-3p
- hsa-miR-21-3p
- hsa-miR-615-3p
- hsa-miR-135b-5p
- hsa-miR-1248
- hsa-miR-513b-5p
- hsa-miR-655-3p
- hsa-miR-558
- hsa-miR-31-3p
- hsa-miR-505-3p
- hsa-miR-34c-3p
- hsa-miR-513c-5p
- hsa-miR-183-3p
- hsa-miR-744-3p
- hsa-miR-578
- hsa-miR-559
- hsa-miR-3139
- hsa-miR-643
- hsa-miR-218-1-3p
- hsa-miR-302a-3p
- hsa-miR-499a-3p
- hsa-miR-186-3p
- hsa-miR-769-3p
- hsa-miR-944
- hsa-miR-487a-3p
- hsa-miR-3155a
- hsa-miR-637
- hsa-miR-200a-3p
- hsa-miR-628-3p
- hsa-miR-545-3p
- hsa-miR-520f-3p
- hsa-miR-633
- hsa-miR-3064-5p
- hsa-miR-34b-3p
- hsa-miR-3148
- hsa-miR-6504-5p
- hsa-miR-708-3p
- hsa-miR-154-3p
- hsa-miR-765
- hsa-miR-548d-3p
- hsa-miR-4311
- hsa-miR-3121-3p
- hsa-miR-3166
- hsa-miR-3128
- hsa-miR-148b-3p
- hsa-miR-942-5p
- hsa-miR-1224-3p
- hsa-miR-548c-3p
